Organism: Homo sapiens
Source: miEAA, GO Annotations indirect mature

microRNAs (10):
- hsa-miR-125b-5p
- hsa-miR-130a-3p
- hsa-miR-143-3p
- hsa-miR-17-5p
- hsa-miR-187-3p
- hsa-miR-19a-3p
- hsa-miR-203a-3p
- hsa-miR-24-3p
- hsa-miR-34a-5p
- hsa-miR-452-5p

microRNA set: negative regulation of branching involved in lung morphogenesis (GO:0061048)
